Cystic Fibrosis
Homo sapiens, DisGeNET, curated associations

UMLS: C0010674
Class: Disease or Syndrome

Associated genes (11):
- CFTR (CF transmembrane conductance regulator): score 1.00; CTD, GENOMICS_ENGLAND, ORPHANET, UNIPROT; 91 papers
- TGFB1 (transforming growth factor beta 1): score 0.70; CTD, GENOMICS_ENGLAND, ORPHANET; 1 papers
- SCNN1B (sodium channel epithelial 1 subunit beta): score 0.60; CTD; 2 papers
- DCTN4 (dynactin subunit 4): score 0.54; CTD, ORPHANET; 1 papers
- SCNN1A (sodium channel epithelial 1 subunit alpha): score 0.39; CTD; 2 papers
- SCNN1G (sodium channel epithelial 1 subunit gamma): score 0.37; CTD; 1 papers
- CLCA4 (chloride channel accessory 4): score 0.34; ORPHANET; 1 papers
- FCGR2A (Fc gamma receptor IIa): score 0.31; CTD; 0 papers
- STX1A (syntaxin 1A): score 0.31; ORPHANET; 1 papers
- TNFRSF1A (TNF receptor superfamily member 1A): score 0.31; CTD; 1 papers
- ENG (endoglin): score 0.30; CTD; 1 papers
